Organism: Homo sapiens
Source: GTRD 20.06 (part 6 of 6)
Method: at least one ChIP-seq meta-cluster of the factor in the promoter, -1000 to +100 bp from the transcription start site

Bound genes, continued:
SLC39A8, SLC39A9, SLC3A2, SLC40A1, SLC41A1, SLC41A2, SLC41A3, SLC41A3-AS1, SLC43A1, SLC43A2, SLC43A3, SLC44A1, SLC44A2, SLC44A3, SLC44A3-AS1, SLC45A3, SLC45A4, SLC46A1, SLC46A3, SLC47A2, SLC48A1, SLC49A3, SLC49A4, SLC4A11, SLC4A1AP,
SLC4A2, SLC4A3, SLC4A4, SLC4A5, SLC4A7, SLC4A8, SLC4A8-AS1, SLC50A1, SLC52A2, SLC52A3, SLC5A10, SLC5A11, SLC5A2, SLC5A3, SLC5A6, SLC60A1, SLC60A2, SLC60A2-DT, SLC60A2P1, SLC61A1, SLC66A1, SLC66A2, SLC66A3, SLC67A1, SLC67A2,
SLC68A1, SLC6A13, SLC6A15, SLC6A4, SLC6A6, SLC6A8, SLC6A9, SLC71A1, SLC71A2, SLC71A3P, SLC75A1, SLC7A1, SLC7A11-AS1, SLC7A2, SLC7A5, SLC7A6, SLC7A6OS, SLC7A7, SLC8B1, SLC9A1, SLC9A3-OT1, SLC9A5, SLC9A6, SLC9A7, SLC9A7P1,
SLC9A8, SLC9B1, SLC9D1, SLCO2B1, SLCO3A1, SLCO4A1, SLCO4A1-AS1, SLCO5A1, SLCO5A1-AS1, SLEAR, SLF1, SLF2, SLFN11, SLFN12, SLFN12L, SLFN13, SLFN5, SLFNL1, SLIRP, SLIRP-OT1, SLIT2, SLK, SLMAP, SLTM, SLU7,
SLX4, SLX4IP, SLX9, SMAD1, SMAD2, SMAD3, SMAD3-AS1, SMAD4, SMAD5, SMAD6, SMAD7, SMAD9, SMAGP, SMAP1, SMAP2, SMARCA1, SMARCA2, SMARCA4, SMARCA5, SMARCAD1, SMARCAD1-DT, SMARCAL1, SMARCB1, SMARCC1, SMARCC2,
SMARCD1, SMARCD2, SMARCD3, SMARCE1, SMASR, SMBD1P, SMC1A, SMC1B, SMC2, SMC3, SMC4, SMC5, SMC6, SMCHD1, SMCO4, SMDT1, SMG1, SMG1P1, SMG1P3, SMG1P5, SMG6, SMG7, SMG7-AS1, SMG8, SMG9,
SMIM1, SMIM10L1, SMIM10L2A, SMIM10L2B, SMIM13, SMIM14, SMIM14-DT, SMIM15, SMIM19, SMIM2-AS1, SMIM20, SMIM23, SMIM26, SMIM29, SMIM30, SMIM36, SMIM5, SMIM7, SMKR1, SMNDC1, SMOX, SMPD1, SMPD2, SMPD3, SMPD4,
SMPD4BP, SMPDL3B, SMS, SMTN, SMTNL2, SMU1, SMUG1, SMURF1, SMURF2, SMYD2, SMYD3, SMYD4, SMYD5, SNAI1, SNAI2, SNAI3-AS1, SNAP23, SNAP29, SNAP47, SNAP91, SNAPC1, SNAPC2, SNAPC3, SNAPC4, SNAPC5,
SNAPIN, SNCAIP, SNCG, SND1, SNED1, SNF8, SNHG1, SNHG10, SNHG11, SNHG12, SNHG15, SNHG16, SNHG17, SNHG19, SNHG20, SNHG21, SNHG26, SNHG28, SNHG29, SNHG3, SNHG31, SNHG33, SNHG4, SNHG5, SNHG7,
SNHG8, SNIP1, SNN, SNORA13, SNORA14B, SNORA16A, SNORA16B, SNORA21, SNORA24, SNORA26, SNORA3A, SNORA44, SNORA48, SNORA49, SNORA57, SNORA67, SNORA71D, SNORA73A, SNORA73B, SNORA74D, SNORA78, SNORA7A, SNORA80B, SNORC, SNORD101,
SNORD12C, SNORD13, SNORD13P3, SNORD15A, SNORD1C, SNORD2, SNORD25, SNORD26, SNORD27, SNORD28, SNORD37, SNORD42B, SNORD45C, SNORD46, SNORD49A, SNORD50B, SNORD54, SNORD55, SNORD58A, SNORD58B, SNORD60, SNORD70, SNORD84, SNORD93, SNORD95,
SNPH, SNRK, SNRNP200, SNRNP25, SNRNP27, SNRNP35, SNRNP48, SNRNP70, SNRPA, SNRPA1, SNRPA1-DT, SNRPB, SNRPB2, SNRPC, SNRPD1, SNRPD2, SNRPD3, SNRPE, SNRPG, SNTB1, SNTB2, SNTG1, SNU13, SNUPN, SNW1,
SNX1, SNX10, SNX10-AS1, SNX11, SNX12, SNX13, SNX14, SNX15, SNX16, SNX17, SNX18, SNX19, SNX2, SNX21, SNX24, SNX25, SNX25P1, SNX27, SNX29, SNX3, SNX30, SNX30-DT, SNX31, SNX33, SNX4,
SNX5, SNX6, SNX7, SNX8, SNX9, SOAT1, SOCS1, SOCS2, SOCS2-AS1, SOCS3, SOCS3-DT, SOCS4, SOCS5, SOCS7, SOD1, SOD2, SOD3, SON, SORBS1, SORBS2, SORBS3, SORCS1, SORCS2, SORD, SORL1,
SORT1, SOS1, SOS2, SOWAHB, SOWAHC, SOX12, SOX13, SOX15, SOX2, SOX2-OT, SOX5, SOX6, SOX9, SOX9-AS1, SP1, SP100, SP110, SP140L, SP2, SP3, SP4, SP5, SP6, SP7, SP9,
SPAAR, SPACA5, SPACA6, SPACDR, SPAG1, SPAG16, SPAG17, SPAG4, SPAG5, SPAG7, SPAG8, SPAG9, SPANXB1, SPART, SPART-AS1, SPAST, SPATA1, SPATA13, SPATA17, SPATA18, SPATA2, SPATA20, SPATA24, SPATA2L, SPATA31G1,
SPATA33, SPATA4, SPATA41, SPATA6L, SPATA7, SPATC1L, SPATS2, SPATS2L, SPC24, SPCS1, SPCS2, SPCS3, SPCS3-AS1, SPDEF, SPDL1, SPDYA, SPDYC, SPECC1, SPECC1-DT, SPECC1L, SPECC1L-ADORA2A, SPEF1, SPEF2, SPEG, SPEN,
SPG11, SPG21, SPHK1, SPHK2, SPICE1, SPIDR, SPIN1, SPIN2B, SPIN3, SPIN4, SPINDOC, SPINK2, SPINT1, SPINT1-AS1, SPINT2, SPIRE1, SPIRE2, SPMAP2L, SPMIP3, SPMIP4, SPMIP6, SPNS1, SPNS2, SPNS3, SPO11,
SPOCD1, SPOCK1, SPOCK3, SPOP, SPOPL, SPOUT1, SPPL2A, SPPL2B, SPPL3, SPR, SPRED1, SPRED2, SPRED3, SPRING1, SPRTN, SPRY1, SPRY2, SPRY4, SPRYD4, SPRYD7, SPSB1, SPSB3, SPTAN1, SPTB, SPTBN1,
SPTBN4, SPTBN5, SPTLC1, SPTLC2, SPTSSB, SPTY2D1, SQLE, SQLE-DT, SQOR, SQSTM1, SRBD1, SRC, SRCAP, SRCIN1, SRD5A1, SRD5A3-AS1, SREBF1, SREK1IP1, SRF, SRFBP1, SRGAP1, SRGAP2, SRGAP2B, SRGAP2C, SRGAP3,
SRI, SRM, SRMS, SRP14, SRP14-DT, SRP54, SRP68, SRP72, SRP72P1, SRP72P2, SRP9, SRPK1, SRPK2, SRPK2P1, SRPRA, SRPRB, SRR, SRRD, SRRM1, SRRM2, SRRM2-AS1, SRRM3, SRRT, SRSF1, SRSF10,
SRSF11, SRSF2, SRSF3, SRSF4, SRSF5, SRSF6, SRSF7, SRSF9, SRXN1, SS18, SS18L1, SS18L2, SSB, SSBP1, SSBP2, SSBP3, SSBP4, SSC4D, SSC5D, SSH1, SSH2, SSH3, SSNA1, SSPN, SSPN-AS1,
SSPOP, SSR1, SSR2, SSR3, SSR4, SSR4P1, SSRP1, SSTR2, SSTR3, SSTR5, SSTR5-AS1, SSU72, SSU72-AS1, SSX2IP, ST13, ST14, ST20, ST20-MTHFS, ST3GAL1, ST3GAL2, ST3GAL3, ST3GAL4, ST3GAL5, ST3GAL6, ST6GAL1,
ST6GALNAC2, ST6GALNAC3, ST6GALNAC4, ST6GALNAC6, ST7-AS1, ST7-OT4, ST7L, ST8SIA1, ST8SIA4, STAB1, STAC, STAG1, STAG1-DT, STAG2, STAG3, STAG3L3, STAG3L4, STAG3L5P, STAM, STAM-DT, STAM2, STAMBP, STAMBPL1, STAP2, STARD10,
STARD13, STARD3, STARD3NL, STARD5, STARD6, STARD7, STARD8, STARD9, STAT1, STAT2, STAT3, STAT4-AS1, STAT5A, STAT5B, STAT6, STAU1, STAU2, STC1, STC2, STEAP1, STEAP1B-AS1, STEAP2, STEAP2-AS1, STEAP3, STEAP4,
STEEP1, STIL, STIM1, STIM1-AS1, STIM2, STIM2-AS1, STING1, STIP1, STK10, STK11, STK11IP, STK16, STK17A, STK17B, STK24, STK25, STK26, STK3, STK32A, STK32B, STK32C, STK33, STK35, STK36, STK38L,
STK4, STK4-DT, STK40, STKLD1, STMN1, STMN3, STMND1, STMP1, STN1, STOM, STOML1, STOML2, STON1, STON1-GTF2A1L, STON2, STOX1, STOX2, STPG1, STPG2, STPG4, STRA6, STRADA, STRADB, STRAP, STRBP,
STRIP1, STRIP2, STRN, STRN3, STRN4, STT3A, STT3A-AS1, STT3B, STUB1, STUB1-DT, STUM, STX10, STX11, STX12, STX16, STX16-NPEPL1, STX17, STX18, STX18-AS1, STX1A, STX1B, STX2, STX3, STX4, STX5,
STX5-DT, STX6, STX7, STX8, STXBP1, STXBP2, STXBP3, STXBP4, STXBP5, STXBP5-AS1, STXBP5L, STYK1, STYX, STYXL1, SUB1, SUCLA2, SUCLA2-AS1, SUCLG1, SUCLG2, SUCLG2-DT, SUCO, SUDS3, SUGCT, SUGP1, SUGP2,
SUGT1, SUGT1-DT, SUGT1P3, SULF2, SULT6B1, SUMF2, SUMO1, SUMO2, SUMO3, SUN1, SUN2, SUN3, SUOX, SUPT16H, SUPT20H, SUPT3H, SUPT4H1, SUPT5H, SUPT6H, SUPT7L, SUPV3L1, SURF1, SURF2, SURF4, SUSD1,
SUSD4, SUSD5, SUSD6, SUV39H1, SUV39H2, SUZ12, SV2C, SVBP, SVIL, SVIL-AS1, SVIP, SVOP, SWAP70, SWI5, SWT1, SYAP1, SYBU, SYCE2, SYCE3, SYCP2, SYDE1, SYDE2, SYF2, SYMPK, SYN3,
SYNC, SYNCRIP, SYNDIG1, SYNE1, SYNE2, SYNE3-AS1, SYNE4, SYNGAP1, SYNGR2, SYNGR3, SYNGR4, SYNJ1, SYNJ2, SYNJ2BP, SYNJ2BP-COX16, SYNM, SYNPO, SYNPO2, SYNPO2L, SYNRG, SYP, SYPL1, SYPL1P2, SYPL2, SYS1,
SYS1-DBNDD2, SYT1, SYT11, SYT12, SYT14, SYT17, SYT4, SYT7, SYT8, SYT9-AS1, SYTL1, SYTL2, SYTL3, SYTL4, SYVN1, SZRD1, SZT2, SZT2-AS1, TAB2, TAB3, TACC1, TACC2, TACC3, TACO1, TACR1,
TACR2, TADA1, TADA2A, TADA3, TAF1, TAF10, TAF12, TAF13, TAF15, TAF1A, TAF1A-AS1, TAF1B, TAF1C, TAF1D, TAF2, TAF3, TAF4, TAF4B, TAF5L, TAF6, TAF6L, TAF8, TAF9, TAF9B, TAFA2,
TAFAZZIN, TAGAP-AS1, TAGLN, TAGLN2, TAGLN3, TALDO1, TAMM41, TANC1, TANGO2, TANGO6, TANK, TAOK1, TAOK2, TAOK3, TAP1, TAP2, TAPBP, TAPT1, TAPT1-AS1, TARBP1, TARBP2, TARDBP, TARID, TARS1, TARS2,
TARS3, TAS1R1, TASOR, TASOR2, TASP1, TAT-AS1, TATDN1, TATDN2, TATDN3, TAX1BP1-AS1, TAX1BP3, TBC1D1, TBC1D10A, TBC1D10B, TBC1D12, TBC1D13, TBC1D14, TBC1D15, TBC1D16, TBC1D17, TBC1D19, TBC1D2, TBC1D20, TBC1D22A, TBC1D23,
TBC1D24, TBC1D25, TBC1D2B, TBC1D30, TBC1D31, TBC1D32, TBC1D3P7, TBC1D4, TBC1D5, TBC1D8, TBC1D8-AS1, TBC1D8B, TBC1D9, TBC1D9B, TBCA, TBCB, TBCC, TBCCD1, TBCD, TBCEL, TBCK, TBK1, TBKBP1, TBL1X, TBL1XR1,
TBL2, TBL3, TBP, TBPL1, TBX1, TBX10, TBX22, TBX6, TBXA2R, TBXAS1, TC2N, TCAIM, TCAM1P, TCAP, TCEA1, TCEA2, TCEAL3, TCEAL4, TCEAL8, TCEAL9, TCEANC, TCEANC2, TCERG1, TCF12, TCF19,
TCF21, TCF25, TCF3, TCF4, TCF7, TCF7L1, TCF7L2, TCFL5, TCHP, TCIM, TCIRG1, TCN2, TCOF1, TCP1, TCP11, TCP11L1, TCP11L2, TCTA, TCTN1, TCTN2, TCTN3, TDG, TDP1, TDP2, TDRD12,
TDRD15, TDRD3, TDRD7, TDRKH, TDRKH-AS1, TDRP, TEAD1, TEAD2, TEAD3, TEAD4, TEC, TECPR1, TECPR2, TECR, TEDC1, TEDC2, TEF, TEFM, TEKT3, TEKT4, TELO2, TEN1, TEN1-CDK3, TENM2, TENM3,
TENM4, TENT2, TENT4A, TENT4B, TENT5A, TENT5B, TENT5C, TENT5C-DT, TEPSIN, TERF1, TERF2, TERT, TES, TESK1, TESK2, TESMIN, TESPA1, TET2, TET3, TEX10, TEX14, TEX14BP, TEX15, TEX19, TEX2,
TEX22, TEX261, TEX264, TEX30, TEX38, TEX41, TEX48, TEX53, TFAP2A, TFAP2C, TFAP2E, TFAP2E-AS1, TFAP4, TFB1M, TFB2M, TFCP2, TFDP1, TFDP2, TFE3, TFEB, TFF1, TFF2, TFG, TFIP11, TFIP11-DT,
TFPI2, TFPT, TFR2, TFRC, TG, TGFA, TGFB1, TGFB1I1, TGFB2, TGFB3, TGFBI, TGFBR1, TGFBR2, TGFBR3, TGFBR3L, TGFBRAP1, TGIF1, TGIF2, TGIF2-RAB5IF, TGILR, TGM2, TGM5, TGS1, TH2LCRR, THADA,
THAP1, THAP10, THAP11, THAP12, THAP2, THAP3, THAP4, THAP5, THAP7, THAP7-AS1, THAP8, THAP9, THAP9-AS1, THBD, THBS1, THBS2, THBS3, THBS3-AS1, THBS4-AS1, THEM4, THEM6, THEMIS2, THNSL1, THOC1, THOC2,
THOC3, THOC5, THOC6, THOC7, THOP1, THRA, THRAP3, THRB, THSD4, THUMPD1, THUMPD2, THUMPD3-AS1, THYN1, TIA1, TIAL1, TICAM1, TICRR, TIE1, TIFA, TIGAR, TIGD1, TIGD2, TIGD3, TIGD4, TIGD5,
TIGD6, TIGD7, TIGIT, TIMCC, TIMELESS, TIMM10, TIMM10B, TIMM13, TIMM17A, TIMM17B, TIMM21, TIMM22, TIMM23, TIMM23B, TIMM29, TIMM44, TIMM50, TIMM8A, TIMM8B, TIMM9, TIMMDC1, TIMP1, TIMP2, TIMP3, TINAGL1,
TIPARP, TIPE1, TIPE2, TIPE3, TIPIN, TIPRL, TIRAP, TJAP1, TJP1, TJP2, TJP3, TK1, TK2, TKFC, TKT, TLCD1, TLCD2, TLCD3A, TLCD3B, TLCD4, TLCD4-RWDD3, TLCD5, TLDC2, TLE1, TLE1-DT,
TLE3, TLE5, TLE6, TLK1, TLK2, TLL2, TLN1, TLN2, TLNRD1, TLR4, TLR5, TM2D1, TM2D2, TM2D3, TM4SF1, TM4SF1-AS1, TM4SF19, TM4SF19-AS1, TM7SF2, TM7SF3, TM9SF1, TM9SF2, TM9SF3, TM9SF4, TMA16,
TMA7, TMA7B, TMBIM1, TMBIM4, TMBIM6, TMC4, TMC5, TMC6, TMC7, TMC8, TMCC1, TMCC1-DT, TMCC2, TMCC3, TMCO1, TMCO2, TMCO4, TMCO6, TMED1, TMED10, TMED2, TMED3, TMED4, TMED5, TMED7,
TMED7-TICAM2, TMED8, TMEFF2, TMEM101, TMEM102, TMEM105, TMEM106A, TMEM106B, TMEM106C, TMEM107, TMEM108, TMEM109-DT, TMEM11, TMEM11-DT, TMEM115, TMEM116, TMEM117, TMEM120A, TMEM120B, TMEM121, TMEM123, TMEM123-DT, TMEM126A, TMEM126B, TMEM127,
TMEM129, TMEM130, TMEM131, TMEM131L, TMEM132A, TMEM132B, TMEM134, TMEM135, TMEM138, TMEM143, TMEM144, TMEM147, TMEM147-AS1, TMEM14A, TMEM14C, TMEM150A, TMEM151B, TMEM154, TMEM156, TMEM158, TMEM160, TMEM161A, TMEM161B, TMEM161B-DT, TMEM163,
TMEM164, TMEM165, TMEM167A, TMEM167B, TMEM168, TMEM170A, TMEM170B, TMEM171, TMEM175, TMEM177, TMEM179B, TMEM18, TMEM18-DT, TMEM181, TMEM182, TMEM183A, TMEM183AP2, TMEM184A, TMEM184B, TMEM184C, TMEM185A, TMEM185B, TMEM186, TMEM187, TMEM191A,
TMEM191B, TMEM192, TMEM198B, TMEM200B, TMEM201, TMEM203, TMEM205, TMEM214, TMEM216, TMEM217, TMEM218, TMEM219, TMEM221, TMEM222, TMEM223, TMEM229B, TMEM230, TMEM231, TMEM232, TMEM234, TMEM237, TMEM238, TMEM242, TMEM243, TMEM245,
TMEM248, TMEM25, TMEM250, TMEM253, TMEM255B, TMEM256, TMEM258, TMEM259, TMEM260, TMEM263, TMEM263-DT, TMEM266, TMEM267, TMEM268, TMEM269, TMEM272, TMEM275, TMEM30A-DT, TMEM33, TMEM38A, TMEM38B, TMEM39A, TMEM39B, TMEM40, TMEM41A,
TMEM41B, TMEM42, TMEM43, TMEM44, TMEM45A, TMEM45B, TMEM47, TMEM50A, TMEM50B, TMEM51, TMEM51-AS1, TMEM53, TMEM54, TMEM59, TMEM61, TMEM62, TMEM63A, TMEM63B, TMEM64, TMEM65, TMEM67, TMEM68, TMEM69, TMEM70, TMEM71,
TMEM72-AS1, TMEM74, TMEM74B, TMEM80, TMEM82, TMEM86A, TMEM87A, TMEM87B, TMEM8B, TMEM9, TMEM91, TMEM92, TMEM94, TMEM97, TMEM9B, TMIGD3, TMOD1, TMPO, TMPO-AS1, TMPOP2, TMPPE, TMPRSS9, TMSB10, TMSB15B, TMSB4X,
TMSB4XP4, TMT1B, TMTC2, TMTC3, TMUB1, TMUB2, TMX1, TMX2, TMX2-CTNND1, TMX3, TMX4, TNC, TNFAIP1, TNFAIP3, TNFAIP8, TNFRSF10A, TNFRSF10A-DT, TNFRSF10B, TNFRSF10C, TNFRSF10D, TNFRSF11A, TNFRSF11B, TNFRSF12A, TNFRSF14, TNFRSF19,
TNFRSF1A, TNFRSF1B, TNFRSF21, TNFRSF8, TNFRSF9, TNFSF10, TNFSF12, TNFSF12-TNFSF13, TNFSF13, TNFSF13B, TNFSF14, TNFSF9, TNIK, TNIP1, TNIP2, TNK1, TNK2, TNKS, TNKS2, TNKS2-DT, TNNC2, TNNT1, TNNT2, TNNT3, TNPO1,
TNPO2, TNPO3, TNRC18, TNRC6A, TNRC6B, TNRC6C, TNS1, TNS2, TNS2-AS1, TNS3, TNS4, TNXB, TOB1, TOB1-AS1, TOB2, TOGARAM1, TOGARAM2, TOLLIP, TOLLIP-DT, TOM1, TOM1L1, TOM1L2, TOMM20, TOMM20L, TOMM22,
TOMM34, TOMM40, TOMM40L, TOMM6, TOMM7, TOMM70, TONSL, TOP1, TOP1MT, TOP2A, TOP2B, TOP3B, TOP6BL, TOPBP1, TOPORS, TOR1A, TOR1AIP1, TOR1AIP2, TOR2A, TOR3A, TOR4A, TOX, TOX-DT, TOX4, TP53,
TP53BP1, TP53BP2, TP53I11, TP53I13, TP53I3, TP53INP1, TP53INP2, TP53RK, TP53TG1, TPBG, TPCN1, TPCN2, TPD52, TPD52L1, TPD52L2, TPGS1, TPGS2, TPI1, TPI1P2, TPK1, TPM1, TPM2, TPM3, TPM3P9, TPM4,
TPMT, TPP1, TPP2, TPPP3, TPR, TPRA1, TPRG1L, TPRKB, TPRN, TPSD1, TPST1, TPST2, TPT1, TPTE2-AS1, TRA2A, TRA2B, TRABD, TRABD-AS1, TRABD2B, TRAC, TRADD, TRAF1, TRAF2, TRAF3, TRAF3IP2,
TRAF3IP2-AS1, TRAF4, TRAF5, TRAF6, TRAF7, TRAFD1, TRAIP, TRAJ7, TRAK1, TRAK2, TRAM1, TRAM2, TRAM2-AS1, TRANK1, TRAP1, TRAPPC1, TRAPPC10, TRAPPC11, TRAPPC12, TRAPPC13, TRAPPC14, TRAPPC2, TRAPPC2B, TRAPPC2L, TRAPPC3,
TRAPPC4, TRAPPC5, TRAPPC6A, TRAPPC6B, TRAPPC8, TRAPPC9, TRAV18, TRAV8-2, TRAV8-4, TRBJ2-1, TRBJ2-2, TRBJ2-2P, TRBV11-2, TRBV11-3, TRBV13, TRBV2, TRBV30, TRBV5-1, TRBV7-3, TRBV9, TRCR1, TRDJ1, TRDMT1, TREM1, TRERF1,
TREX1, TREX2, TRG-AS1, TRGV1, TRGV2, TRGV3, TRGV4, TRGV5, TRGV5P, TRGV7, TRIAP1, TRIB1, TRIB2, TRIB3, TRIDDENT, TRIL, TRIM11, TRIM11-AS1, TRIM13, TRIM14, TRIM15, TRIM16, TRIM16L, TRIM2, TRIM21,
TRIM23, TRIM24, TRIM25, TRIM26, TRIM27, TRIM28, TRIM29, TRIM3, TRIM31, TRIM32, TRIM33, TRIM35, TRIM36, TRIM37, TRIM39, TRIM4, TRIM40, TRIM41, TRIM44, TRIM45, TRIM46, TRIM47, TRIM5, TRIM52, TRIM56,
TRIM59, TRIM59-IFT80, TRIM6, TRIM6-TRIM34, TRIM61, TRIM62, TRIM65, TRIM68, TRIM69, TRIM8, TRIM9, TRIML2, TRIO, TRIOBP, TRIP10, TRIP12, TRIP13, TRIP4, TRIP6, TRIQK, TRIR, TRMO, TRMT1, TRMT10A, TRMT10B,
TRMT10C, TRMT11, TRMT112, TRMT13, TRMT1L, TRMT2A, TRMT2B, TRMT44, TRMT6, TRMT61A, TRMT61B, TRMT9B, TRMU, TRNAU1AP, TRNP1, TROAP, TRPC1, TRPC3, TRPC4, TRPC6P9, TRPM3, TRPM4, TRPM7, TRPS1, TRPT1,
TRPV2, TRPV3, TRUB1, TRUB2, TSACC, TSC1, TSC2, TSC22D1, TSC22D2, TSC22D3, TSC22D4, TSEN15, TSEN2, TSEN34, TSEN54, TSFM, TSG101, TSGA10, TSHR, TSHZ1, TSKU, TSKU-AS1, TSLIG1, TSLIG2, TSLIG3B,
TSLIG3C, TSN, TSNARE1, TSNAX, TSNAX-DISC1, TSNAX-DT, TSNAXIP1, TSPAN1, TSPAN10, TSPAN12, TSPAN13, TSPAN14, TSPAN15, TSPAN17, TSPAN19, TSPAN31, TSPAN32, TSPAN33, TSPAN4, TSPAN5, TSPAN6, TSPAN7, TSPAN9, TSPEAR-AS1, TSPO,
TSPOAP1, TSPYL2, TSPYL4, TSPYL5, TSR1, TSR3, TSSC4, TSSK3, TSSK6, TST, TSTD1, TSTD2, TSTD3, TTBK1, TTBK2, TTC1, TTC12, TTC12-DT, TTC13, TTC14, TTC14-DT, TTC16, TTC19, TTC21A, TTC21B,
TTC22, TTC23, TTC23L, TTC23L-AS1, TTC24, TTC27, TTC28, TTC28-AS1, TTC29, TTC31, TTC32, TTC33, TTC34, TTC36-AS1, TTC38, TTC39A, TTC39C, TTC4, TTC41P, TTC5, TTC6, TTC7A, TTC8, TTC9, TTC9-DT,
TTC9C, TTF1, TTF2, TTI1, TTI2, TTK, TTL, TTLL11, TTLL12, TTLL13, TTLL2, TTLL3, TTLL4, TTLL5, TTLL6, TTLL7, TTLL9, TTPA, TTPAL, TTYH2, TTYH3, TUBA1A, TUBA1B, TUBA1C, TUBA3FP,
TUBA4A, TUBA4B, TUBB, TUBB2A, TUBB2B, TUBB3, TUBB4B, TUBB6, TUBD1, TUBE1, TUBG1, TUBG2, TUBGCP2, TUBGCP3, TUBGCP4, TUBGCP5, TUBGCP6, TUFM, TUFT1, TUG1, TULP3, TULP4, TUSC1, TUSC2, TUSC3,
TUT1, TUT4, TUT7, TVP23B, TVP23C, TVP23C-CDRT4, TWF1, TWF2, TWF2-DT, TWNK, TXLNA, TXLNG, TXN, TXN2, TXNDC11, TXNDC12, TXNDC15, TXNDC16, TXNDC17, TXNDC5, TXNDC9, TXNIP, TXNL1, TXNL4A, TXNL4B,
TXNRD1, TXNRD1-AS1, TXNRD2, TXNRD3, TYK2, TYMS, TYRO3, TYSND1, TYW1, TYW1B, TYW2, TYW3, TYW5, TZMP1, U2AF1, U2AF1L4, U2AF2, U2SURP, U2SURP-AS1, U47924.2, UACA, UAP1, UAP1L1, UBA1, UBA2,
UBA5, UBA52, UBA6, UBA6-DT, UBA7, UBAC1, UBAC2, UBAC2-AS1, UBALD1, UBALD2, UBAP1, UBAP2, UBAP2L, UBASH3B, UBB, UBC, UBE2A, UBE2B, UBE2C, UBE2D1, UBE2D2, UBE2D3, UBE2D4, UBE2E1, UBE2E3,
UBE2F, UBE2F-SCLY, UBE2G1, UBE2G2, UBE2H, UBE2I, UBE2J1, UBE2J2, UBE2K, UBE2L3, UBE2L5, UBE2L6, UBE2M, UBE2N, UBE2O, UBE2Q1, UBE2Q2P1, UBE2Q2P2, UBE2R2, UBE2R2-AS1, UBE2S, UBE2T, UBE2V1, UBE2V1P4, UBE2V2,
UBE2W, UBE2WP1, UBE2Z, UBE3A, UBE3B, UBE3C, UBE4A, UBE4B, UBFD1, UBIAD1, UBL3, UBL5, UBL7, UBL7-DT, UBLCP1, UBN1, UBN2, UBOX5, UBP1, UBQLN1, UBQLN1-AS1, UBQLN2, UBQLN4, UBR1, UBR2,
UBR3, UBR4, UBR5, UBR7, UBTD1, UBTD2, UBTF, UBXN1, UBXN11, UBXN2A, UBXN2B, UBXN4, UBXN6, UBXN7, UBXN8, UCHL3, UCHL5, UCK1, UCK2, UCKL1, UCN2, UCP2, UFC1, UFD1, UFD1-AS1,
UFL1, UFM1, UFSP1, UFSP2, UGCG, UGDH, UGDH-AS1, UGP2, UGT2B4, UGT8, UHMK1, UHRF1, UHRF2, UIMC1, ULBP1, ULBP2, ULBP3, ULK1, ULK3, ULK4, UMAD1, UMPS, UNC119, UNC119B, UNC13B,
UNC13D, UNC45A, UNC50, UNC5A, UNC5B, UNC5B-AS1, UNC5C, UNC5CL, UNC79, UNC93B1, UNG, UNK, UNKL, UNKL-AS1, UPF1, UPF2, UPF3A, UPF3B, UPK2, UPK3A, UPP1, UPP2, UPRT, UQCC1, UQCC2,
UQCC3, UQCC4, UQCC5, UQCC6, UQCR10, UQCR11, UQCRB, UQCRBP2, UQCRC1, UQCRC2, UQCRFS1-DT, URB1, URB2, URGCP, URGCP-MRPS24, URI1, URM1, UROD, UROS, USB1, USE1, USF1, USF2, USF3, USHBP1,
USO1, USP1, USP10, USP11, USP12, USP13, USP14, USP15, USP16, USP19, USP2, USP2-AS1, USP20, USP21, USP22, USP24, USP25, USP27X, USP27X-DT, USP28, USP3, USP3-AS1, USP30, USP31, USP32,
USP33, USP34, USP34-DT, USP35, USP36, USP37, USP38, USP38-DT, USP39, USP4, USP40, USP43, USP44, USP45, USP46, USP46-DT, USP47, USP48, USP49, USP5, USP51, USP53, USP54, USP6NL, USP6NL-AS1,
USP7, USP7-AS1, USP8, USP9X, UST, UTP14A, UTP15, UTP18, UTP20, UTP23, UTP25, UTP3, UTP4, UTP6, UTRN, UTS2B, UVRAG, UVSSA, UXS1, UXT, VAC14, VAMP1, VAMP2, VAMP3, VAMP4,
VAMP5, VAMP7, VAMP8, VANGL1, VAPA, VAPB, VARS1, VARS2, VASH1, VASH2, VASN, VASP, VAT1, Vault-3, VAV1, VAV2, VAV3, VAV3-AS1, VAX2, VBP1, VCF1, VCF2, VCL, VCP, VCPIP1,
VDAC1, VDAC2, VDAC3, VDR, VEGFA, VEGFB, VEGFC, VENTXP1, VEPH1, VEZF1, VEZT, VGF, VGLL3, VGLL4, VHL, VILL, VIM, VIM-AS1, VIPAS39, VIPR1, VIRMA, VIRMA-DT, VKORC1, VKORC1L1, VLDLR,
VLDLR-AS1, VMA12, VMA21, VMA22, VMAC, VMP1, VOPP1, VPS11, VPS13A-AS1, VPS13B, VPS13B-DT, VPS13C, VPS13D, VPS18, VPS25, VPS26A, VPS26B, VPS26C, VPS28, VPS29, VPS33A, VPS33B, VPS33B-DT, VPS35, VPS35L,
VPS36, VPS37A, VPS37B, VPS37C, VPS37D, VPS39, VPS41, VPS45, VPS4A, VPS4B, VPS50, VPS51, VPS52, VPS53, VPS54, VPS72, VPS9D1, VPS9D1-AS1, VRK1, VRK2, VRK3, VRTN, VSIG10, VSIR, VSNL1,
VSTM2L, VSX1, VTA1, VTCN1, VTI1A, VTI1B, VTRNA1-1, VTRNA1-2, VTRNA1-3, VTRNA2-1, VWA1, VWA3B, VWA5A, VWA5B2, VWA7, VWA8, VWA8-AS1, VWC2L, VWDE, VXN, WAC, WAPL, WAPL-DT, WARS1, WARS2,
WARS2-AS1, WAS, WASF1, WASF2, WASF3, WASH5P, WASHC2A, WASHC2C, WASHC2FP, WASHC3, WASHC4, WASHC5, WASIR2, WASL, WASL-DT, WBP1, WBP11, WBP2, WBP2NL, WBP4, WDCP, WDFY1, WDFY2, WDFY3, WDFY3-AS2,
WDHD1, WDPCP, WDR1, WDR11, WDR11-DT, WDR12, WDR13, WDR17, WDR18, WDR19, WDR20, WDR24, WDR25, WDR26, WDR27, WDR3, WDR31, WDR33, WDR36, WDR37, WDR38, WDR4, WDR41, WDR43, WDR44,
WDR45, WDR45B, WDR46, WDR47, WDR48, WDR5, WDR53, WDR54, WDR55, WDR59, WDR5B, WDR5B-DT, WDR6, WDR62, WDR7, WDR70, WDR72, WDR73, WDR74, WDR75, WDR76, WDR77, WDR81, WDR82, WDR83,
WDR83OS, WDR87, WDR89, WDR90, WDR91, WDR93, WDSUB1, WEE1, WEE2-AS1, WFDC12, WFDC2, WFDC3, WFDC5, WFS1, WHAMM, WHR1, WHRN, WHSC1L2P, WIF1, WIPF1, WIPF3, WIPI1, WIPI2, WIZ, WLS,
WNK1, WNK3, WNT1, WNT10A, WNT10B, WNT2, WNT2B, WNT4, WNT5A, WNT9A, WRAP53, WRAP73, WRN, WRNIP1, WSB1, WSB2, WSCD1, WSCD2, WT1-AS, WTAP, WTIP, WWC1, WWC2, WWC2-AS2, WWC3,
WWOX, WWP1, WWP1-AS1, WWP2, WWTR1, WWTR1-AS1, XAB2, XAF1, XBP1, XDH, XIAP, XIRP1, XK, XKR4-AS1, XKR6, XKR8, XKR9, XNDC1N, XPA, XPNPEP1, XPNPEP3, XPO1, XPO4, XPO5, XPO6,
XPO7, XPOT, XPOTP1, XPR1, XRCC1, XRCC2, XRCC3, XRCC4, XRCC5, XRCC6, XRN1, XRN2, XRRA1, XTBD1, XXYLT1, XYLB, XYLT2, YAE1, YAE1-DT, YAF2, YAP1, YAP1-DT, YARS1, YARS2, YBEY,
YBX1, YBX3, YEATS2, YEATS4, YES1, YIF1A, YIF1B, YIPF1, YIPF2, YIPF3, YIPF4, YIPF5, YIPF6, YIPF7, YJU2, YJU2B, YLPM1, YME1L1, YOD1, YPEL1, YPEL3, YPEL3-DT, YPEL4, YPEL5, YRDC,
YTHDC1, YTHDF1, YTHDF2, YTHDF3, YWHAB, YWHAE, YWHAG, YWHAH, YWHAQ, YWHAZ, YY1, YY1AP1, Y_RNA, Z82214.1, Z82244.2, Z93241.1, Z93930.2, Z94721.1, Z95114.4, Z97205.1, Z97205.2, Z97653.1, Z98752.4, Z98884.2, Z99572.1,
Z99774.1, Z99943.1, ZAR1L, ZBBX, ZBED1, ZBED11, ZBED3, ZBED3-AS1, ZBED4, ZBED5, ZBED5-AS1, ZBED8, ZBED8L, ZBP1, ZBTB1, ZBTB10, ZBTB11, ZBTB11-AS1, ZBTB14, ZBTB16, ZBTB17, ZBTB18, ZBTB2, ZBTB20, ZBTB21,
ZBTB22, ZBTB24, ZBTB25, ZBTB26, ZBTB3, ZBTB33, ZBTB34, ZBTB35, ZBTB37, ZBTB38, ZBTB39, ZBTB4, ZBTB40, ZBTB41, ZBTB42, ZBTB43, ZBTB44, ZBTB44-DT, ZBTB45, ZBTB47, ZBTB48, ZBTB49, ZBTB5, ZBTB6, ZBTB7A,
ZBTB7B, ZBTB7C, ZBTB8A, ZBTB9, ZC2HC1A, ZC2HC1C, ZC3H10, ZC3H12A, ZC3H12C, ZC3H12D, ZC3H13, ZC3H14, ZC3H15, ZC3H18, ZC3H3, ZC3H4, ZC3H6, ZC3H7A, ZC3H7B, ZC3HAV1, ZC3HAV1L, ZC3HC1, ZC4H2, ZCCHC10, ZCCHC18,
ZCCHC2, ZCCHC24, ZCCHC4, ZCCHC7, ZCCHC8, ZCCHC9, ZCRB1, ZCWPW1, ZCWPW2, ZDBF2, ZDHHC1, ZDHHC12, ZDHHC13, ZDHHC14, ZDHHC15, ZDHHC16, ZDHHC17, ZDHHC18, ZDHHC1P1, ZDHHC2, ZDHHC20, ZDHHC21, ZDHHC23, ZDHHC24, ZDHHC3,
ZDHHC4, ZDHHC5, ZDHHC6, ZDHHC7, ZDHHC9, ZEB1, ZEB1-AS1, ZEB2, ZEB2-AS1, ZER1, ZFAND1, ZFAND2B, ZFAND3, ZFAND3-DT, ZFAND4, ZFAND5, ZFAND6, ZFAS1, ZFAT, ZFC3H1, ZFHX2, ZFHX3-AS1, ZFHX4, ZFP1, ZFP2,
ZFP28, ZFP28-DT, ZFP30, ZFP36, ZFP36L1, ZFP36L2, ZFP57, ZFP62, ZFP64, ZFP69, ZFP69B, ZFP82, ZFP90, ZFPL1, ZFPM1, ZFPM2, ZFR, ZFR2, ZFTA, ZFTRAF1, ZFX, ZFX-AS1, ZFYVE1, ZFYVE16, ZFYVE19,
ZFYVE21, ZFYVE26, ZFYVE27, ZFYVE28, ZFYVE9, ZG16B, ZGLP1, ZGPAT, ZGRF1, ZHX1, ZHX1-C8orf76, ZHX2, ZHX3, ZIC2, ZKSCAN1, ZKSCAN2, ZKSCAN3, ZKSCAN4, ZKSCAN5, ZKSCAN8, ZMAT1, ZMAT2, ZMAT3, ZMAT5, ZMIZ1,
ZMIZ1-AS1, ZMIZ2, ZMPSTE24, ZMYM1, ZMYM2, ZMYM3, ZMYM6, ZMYND10, ZMYND11, ZMYND12, ZMYND19, ZMYND8, ZNF10, ZNF100, ZNF101, ZNF106, ZNF107, ZNF112, ZNF114, ZNF12, ZNF121, ZNF133, ZNF134, ZNF136, ZNF138,
ZNF14, ZNF140, ZNF141, ZNF142, ZNF143, ZNF143-AS1, ZNF146, ZNF148, ZNF155, ZNF16, ZNF160, ZNF165, ZNF169, ZNF17, ZNF175, ZNF18, ZNF180, ZNF181, ZNF182, ZNF184, ZNF185, ZNF189, ZNF19, ZNF2, ZNF20,
ZNF200, ZNF202, ZNF205, ZNF207, ZNF212, ZNF213, ZNF213-AS1, ZNF214, ZNF215, ZNF217, ZNF219, ZNF22-AS1, ZNF221, ZNF222, ZNF223, ZNF224, ZNF225, ZNF225-AS1, ZNF226, ZNF227, ZNF23, ZNF230, ZNF230-DT, ZNF232, ZNF232-AS1,
ZNF233, ZNF236, ZNF239, ZNF24, ZNF25, ZNF25-DT, ZNF250, ZNF251, ZNF252P, ZNF252P-AS1, ZNF253, ZNF254, ZNF256, ZNF26, ZNF260, ZNF263, ZNF264, ZNF266, ZNF267, ZNF268, ZNF271P, ZNF273, ZNF274, ZNF276, ZNF277,
ZNF28, ZNF280C, ZNF280D, ZNF281, ZNF282, ZNF283, ZNF284, ZNF286A, ZNF286B, ZNF292, ZNF296, ZNF3, ZNF30, ZNF302, ZNF304, ZNF311, ZNF316, ZNF318, ZNF319, ZNF32, ZNF320, ZNF321P, ZNF322, ZNF324, ZNF326,
ZNF329, ZNF331, ZNF333, ZNF335, ZNF337, ZNF337-AS1, ZNF33A, ZNF33B, ZNF34, ZNF341, ZNF341-AS1, ZNF343, ZNF345, ZNF346, ZNF347, ZNF35, ZNF350, ZNF354A, ZNF354B, ZNF354C, ZNF358, ZNF362, ZNF365, ZNF367, ZNF37A,
ZNF37BP, ZNF383, ZNF384, ZNF385A, ZNF385B, ZNF385C, ZNF385D-AS2, ZNF391, ZNF394, ZNF395, ZNF396, ZNF397, ZNF398, ZNF407, ZNF407-AS1, ZNF408, ZNF41, ZNF410, ZNF414, ZNF416, ZNF417, ZNF418, ZNF420, ZNF423, ZNF425,
ZNF426, ZNF426-DT, ZNF428, ZNF429, ZNF43, ZNF430, ZNF431, ZNF432, ZNF433, ZNF433-AS1, ZNF436, ZNF436-AS1, ZNF438, ZNF439, ZNF44, ZNF440, ZNF441, ZNF442, ZNF443, ZNF444, ZNF445, ZNF446, ZNF449, ZNF451, ZNF460,
ZNF460-AS1, ZNF461, ZNF462, ZNF467, ZNF468, ZNF470, ZNF470-DT, ZNF473, ZNF473-AS1, ZNF48, ZNF484, ZNF485, ZNF486, ZNF487, ZNF488, ZNF490, ZNF491, ZNF493, ZNF496, ZNF497, ZNF500, ZNF501, ZNF502, ZNF503, ZNF503-AS2,
ZNF506, ZNF507, ZNF510, ZNF511, ZNF511-PRAP1, ZNF512, ZNF512B, ZNF514, ZNF516, ZNF516-DT, ZNF517, ZNF518A, ZNF518B, ZNF519, ZNF521, ZNF524, ZNF525, ZNF526, ZNF527, ZNF528, ZNF528-AS1, ZNF529, ZNF529-AS1, ZNF530, ZNF540,
ZNF541, ZNF542P, ZNF543, ZNF544, ZNF546, ZNF547, ZNF548, ZNF549, ZNF550, ZNF551, ZNF552, ZNF554, ZNF555, ZNF557, ZNF558, ZNF559, ZNF559-ZNF177, ZNF561, ZNF561-AS1, ZNF562, ZNF563, ZNF564, ZNF565, ZNF566, ZNF566-AS1,
ZNF567, ZNF568, ZNF569, ZNF56P, ZNF57, ZNF570, ZNF571, ZNF572, ZNF573, ZNF574, ZNF575, ZNF577, ZNF579, ZNF580, ZNF581, ZNF582, ZNF582-DT, ZNF583, ZNF584, ZNF585A, ZNF586, ZNF587, ZNF587B, ZNF589, ZNF592,
ZNF593, ZNF594, ZNF594-DT, ZNF595, ZNF596, ZNF598, ZNF599, ZNF600, ZNF605, ZNF606, ZNF606-AS1, ZNF608, ZNF609, ZNF610, ZNF611, ZNF613, ZNF614, ZNF616, ZNF619, ZNF620, ZNF621, ZNF622, ZNF623, ZNF625, ZNF626,
ZNF627, ZNF628, ZNF629, ZNF630, ZNF638, ZNF639, ZNF641, ZNF644, ZNF646, ZNF649, ZNF649-AS1, ZNF652, ZNF652-AS1, ZNF653, ZNF654, ZNF655, ZNF658, ZNF66, ZNF660, ZNF664, ZNF665, ZNF668, ZNF669, ZNF670, ZNF670-ZNF695,
ZNF672, ZNF674, ZNF674-AS1, ZNF675, ZNF680, ZNF681, ZNF682, ZNF683, ZNF687, ZNF687-AS1, ZNF688, ZNF689, ZNF691, ZNF691-DT, ZNF692, ZNF692-DT, ZNF695, ZNF696, ZNF697, ZNF699, ZNF7, ZNF70, ZNF700, ZNF701, ZNF702P,
ZNF703, ZNF704, ZNF706, ZNF708, ZNF709, ZNF71, ZNF710, ZNF713, ZNF717, ZNF718, ZNF721, ZNF724, ZNF736, ZNF737, ZNF74, ZNF740, ZNF746, ZNF747, ZNF747-DT, ZNF749, ZNF75A, ZNF75D, ZNF76, ZNF761, ZNF763,
ZNF764, ZNF765, ZNF766, ZNF767P, ZNF768, ZNF77, ZNF770, ZNF771, ZNF772, ZNF774, ZNF775, ZNF776, ZNF778, ZNF778-DT, ZNF780A, ZNF780B, ZNF782, ZNF783, ZNF784, ZNF785, ZNF786, ZNF787, ZNF79, ZNF790, ZNF790-AS1,
ZNF791, ZNF792, ZNF799, ZNF8, ZNF8-DT, ZNF8-ERVK3-1, ZNF800, ZNF804A, ZNF805, ZNF808, ZNF81, ZNF813, ZNF816, ZNF816-ZNF321P, ZNF818P, ZNF821, ZNF823, ZNF826P, ZNF827, ZNF829, ZNF83, ZNF830, ZNF833P, ZNF836, ZNF837,
ZNF839, ZNF84, ZNF84-DT, ZNF841, ZNF843, ZNF844, ZNF845, ZNF85, ZNF850, ZNF850-DT, ZNF852, ZNF860, ZNF862, ZNF865, ZNF875, ZNF878, ZNF879, ZNF880, ZNF888, ZNF890P, ZNF891, ZNF892, ZNF90, ZNF91, ZNF92,
ZNF93, ZNFX1, ZNG1A, ZNG1B, ZNG1E, ZNHIT1, ZNHIT2, ZNHIT3, ZNHIT6, ZNRD2, ZNRF1, ZNRF2, ZNRF3, ZNRF3-AS1, ZPR1, ZRANB2, ZRANB2-DT, ZRANB3, ZRSR2, ZSCAN12, ZSCAN16-AS1, ZSCAN18, ZSCAN20, ZSCAN25, ZSCAN26,
ZSCAN29, ZSCAN30, ZSCAN31, ZSCAN5A, ZSCAN5A-AS1, ZSCAN9, ZSWIM1, ZSWIM3, ZSWIM4, ZSWIM5, ZSWIM6, ZSWIM7, ZSWIM8, ZSWIM9, ZUP1, ZW10, ZWILCH, ZWINT, ZXDC, ZYG11A, ZYG11B, ZYX, ZZEF1, ZZZ3

Factor: CDKN1B (cyclin dependent kinase inhibitor 1B)
